PMC9942993-pone.0281645.s002.xlsx-AR-as all-ENSEMBL AR
Homo sapiens, Enrichr library Rummagene transcription factors

Study: PMC9942993
Set type: gene sets mined from supplementary tables of open-access papers
Resource: https://rummagene.com/

Genes (416):
CPNE9, FN1, TUBA1A, AFF3, FOLH1, COL27A1, ID1, MAB21L4, A1CF, NFKB2, WNT10B, MB, LYPD6B, PAQR8, PADI2, PLIN1, BCL11A, RHBDL3, PLA2G4D, NFATC4, VPS26B, SFTPA2, TMEM176B, PLK2, LURAP1L,
AKR1C1, FREM2, THBS1, TNFRSF10D, LRRN1, SLCO2A1, ZBTB16, PLA2G2F, NRAP, WNT11, TSPAN12, VPS37D, ATP2B4, SNX22, ALDH1A3, GPR85, KLHL24, CDC14A, UBE2L6, PGM5, TNFRSF10A, SALL2, CALHM4, RAI2, HTRA1,
SLC5A1, GRB10, AKR1C4, ATOH8, ZYG11A, ADGRG6, RFPL2, TRIB1, MBOAT2, SLC3A1, BBC3, KRT14, ALX4, SDK1, SLC30A10, RFPL4AL1, PEX11G, KRT2, GPRC5D, IRF8, PRSS2, WNK4, MSRB3, ROR2, RELB,
P4HA3, SOX2, TNFSF15, APELA, SPACA9, UGT2B11, MUC13, PTPRM, ELMO1, CTTNBP2, ABTB1, MET, SHC2, SEMA3G, EFNB3, COL14A1, FOLH1B, RCAN2, GAS2L2, GIMAP6, PLA2G7, SYNGR3, SCGN, ANKRD22, CTSF,
TDRD6, BEAN1, UGT2B28, EAF2, N4BP2L1, TRIB2, SATB1, ADGRF5, HK2, LAMA1, CCDC28A, BHLHA15, SP100, REEP2, PRSS3, TNNT1, RGL3, ELF5, IFITM3, LDAF1, SLC16A6, SLC4A4, NR4A2, C2CD4C, UGT2B17,
GTF2IRD2B, BIRC3, DDC, LYRM9, COL28A1, CCNG2, ASS1, ADGRF1, PPFIA2, FAM229B, TMEM200A, RTN1, SHH, COL17A1, SPTLC3, IL2RG, ATOH1, ALB, LTBP1, ROS1, TBC1D1, PLA2G4E, FASN, CYBRD1, DOCK11,
IHH, CCDC83, ITM2A, AFP, TUBA3C, IGFBP3, GNG2, EMP1, UGT2B4, WWTR1, RGS10, LIPM, NECTIN4, GRAMD1C, NNMT, NIPSNAP3B, CPNE8, KRT36, BNIP5, RXRG, MYZAP, ADGRD1, ZNF385B, HIPK2, PLOD2,
NIPSNAP3A, IFITM2, GPX3, UGT2B7, PLSCR1, SERPINI1, PECAM1, TLCD5, ORM1, ST18, RNF212, ACSM1, NPR1, RASSF10, TCP11L2, FNDC11, MGP, BMP2, CCN5, GREM2, SCUBE2, HABP2, SH3BGR, SLC30A3, GPX2,
DACH1, FOXO4, STARD4, FCGRT, ALS2CL, TTBK1, VSTM2L, GPR75, TMEM45B, TSPAN5, MYH13, COL16A1, MAP3K6, KCNA2, SLC5A4, SLC2A5, SLC13A2, TNFRSF10B, MCAM, DUSP5, FBXO2, LUM, DIO1, NRIP3, STING1,
ORM2, SOBP, SYTL5, DRAM1, STON1-GTF2A1L, PGC, GNE, OPRK1, RBM24, MDGA1, GTF2IRD2, POF1B, IYD, CRYM, TNFAIP3, CCR5, SI, NR1H4, PCED1B, MMP10, RFPL1, TFRC, CDH17, RFPL4A, PLEKHS1,
PFKFB2, CRISPLD1, CALCOCO1, ASZ1, ACSL3, CLU, CAV1, PDZRN4, TMPRSS4, PKIB, UMODL1, LASP1, ERG, ST7, TMEM45A, FEZ1, CACNA1S, BEX4, MLIP, HOXC9, BLNK, GDAP1L1, HERC3, SESN1, LAMC2,
GCOM1, SULT1C3, RFPL3, TNFSF10, MED12L, POLR2M, AMIGO2, C1QTNF6, PARP8, EVX1, NEURL1, SPINK1, STEAP4, CDH10, CD83, SLC26A2, CA8, PEX10, ERP27, LUZP2, H2AJ, TNFRSF10C, PTGER4, PPM1N, CAMK2N1,
SLC45A2, LRRC4, LDLRAD1, CPA6, CDK6, AKR1C3, INSM2, S100A14, NSG1, MEP1A, RASGEF1B, EDN2, AIFM3, NTN4, NFKBIA, ACP4, ID3, LRTM2, STK32A, MR1, SLAMF9, SLC2A14, REG4, MYO1E, TGM3,
STON1, MAF, RAMP2, LTF, DDIT4, SLC15A2, MXI1, WNT2, GSN, TRIM29, PDLIM3, DAPK2, RIIAD1, PPP1R1A, PIGR, SNAI2, CCT6B, POU2F3, TMEM158, BASP1, CCDC160, TUBA3D, PBXIP1, RNF144B, GPER1,
SLC4A10, GP2, PLA2G5, JAK3, B3GALT5, TMPRSS2, SLC2A3, MAN1A1, PRKD1, ABCA1, PRSS1, GNB4, ZBP1, HS3ST3B1, MATN2, PLA2G2A, DACT2, AMACR, INHBA, ACRBP, LIFR, ADTRP, FBN1, PRSS3P2, SMCO3,
TESPA1, LRRC2, UGT2B15, CPED1, KLHDC8A, YPEL3, HSD17B14, TRIM54, OPTN, EMID1, UPK3A, LMNTD1, MARCHF11, PIK3IP1, GALNT6, ADCY2, AKR1C2, COL4A3, TMEM59L, FSD1, CA11, POLR3GL, DHRS9, SULT1C4, IRF1,
FKBP5, NEURL3, TXNRD2, PPARGC1B, LRATD1, SFTPA1, SYTL2, DISP2, TPM2, NCAPD3, GPR149, SP110, SELENBP1, TTR, UGT2B10, KRT15
